Organism: Xenopus tropicalis
Source: Alliance of Genome Resources disease annotations
Evidence codes: IEA electronic annotation

Associated genes (8):
- slc7a5 (solute carrier family 7 member 5): marker via orthology, IEA based on SLC7A5 (Hsa)
- slc3a2 (solute carrier family 3 (amino acid transporter heavy chain), member 2): marker via orthology, IEA based on SLC3A2 (Hsa)
- kmt2c (lysine methyltransferase 2C): implicated via orthology, IEA based on KMT2C (Hsa)
- ntrk3 (neurotrophic receptor tyrosine kinase 3): implicated via orthology, IEA based on NTRK3 (Hsa)
- atr (ATR serine/threonine kinase): implicated via orthology, IEA based on ATR (Hsa)
- kdm6a (lysine demethylase 6A): implicated via orthology, IEA based on KDM6A (Hsa)
- tp53 (tumor protein p53): marker via orthology, IEA based on TP53 (Hsa)
- xrn2 (5'-3' exoribonuclease): implicated via orthology, IEA based on XRN2 (Hsa)

Further genes annotated to more specific terms (2):
- mtus1 (microtubule associated scaffold protein 1)
- uchl1 (ubiquitin C-terminal hydrolase L1)

Disease: adenoid cystic carcinoma
An adenocarcinoma that is characterized by bands or cylinders of hyalinized or mucinous stroma separating or surrounded by nests or cords of small epithelial cells.
Identifier: DOID:0080202
Synonyms: adenocystic carcinoma; adenocystic carcinomas; adenoid cystic carcinomas; cylindroma; cylindromas
Parent terms: is a carcinoma; is a tonsil cancer
Child terms with annotated genes: salivary gland adenoid cystic carcinoma (2)
